Gene set: Lamina lucida
Species: Homo sapiens
Database: Enrichr library Jensen COMPARTMENTS
Set type: proteins located in a subcellular compartment
Resource: http://compartments.jensenlab.org/

Genes (48):
COL17A1, LAMA3, NID2, LAMC2, KRT1, HSPG2, NID1, TNFRSF10A, CD44, CTNNBL1, MAMDC4, KERA, RNF103, KRT2, FBLN2, TYMP, FGF10, DHDDS, SLAMF1, KRT9, BCAM, DST, TNFRSF25, TP63, GPR83,
HBA1, MED10, WARS1, SLC17A5, ITGB4, EPAS1, SACS, FGF13, CD40LG, KRT14, ITGA6, SMOC1, KRT5, RAPGEF1, COL7A1, SELENOS, LAMB3, BHLHE40, PLEC, IVL, DAG1, ITGA3, CD1B
